Curated Gene Ontology annotations of one organism
Evidence codes: EXP inferred from experiment

extracellular region (cellular component, GO:0005576)
- P0DL72 (Toxin GTx1-15): located in, EXP PMID:25658507

Organism: Grammostola porteri
